Organism: Homo sapiens
Source: miEAA, NPInter mature

microRNAs (33):
- hsa-miR-106a-3p
- hsa-miR-106b-3p
- hsa-miR-1294
- hsa-miR-17-3p
- hsa-miR-181a-3p
- hsa-miR-181b-5p
- hsa-miR-181c-3p
- hsa-miR-181d-5p
- hsa-miR-1976
- hsa-miR-20a-3p
- hsa-miR-20b-3p
- hsa-miR-23b-3p
- hsa-miR-302c-3p
- hsa-miR-302d-3p
- hsa-miR-3143
- hsa-miR-3164
- hsa-miR-33b-3p
- hsa-miR-4262
- hsa-miR-4290
- hsa-miR-4313
- hsa-miR-4458
- hsa-miR-4500
- hsa-miR-515-3p
- hsa-miR-519d-3p
- hsa-miR-519e-3p
- hsa-miR-526b-3p
- hsa-miR-543
- hsa-miR-548d-3p
- hsa-miR-548k
- hsa-miR-548o-3p
- hsa-miR-664a-3p
- hsa-miR-93-3p
- hsa-miR-98-5p

microRNA set: CYB561D1
